# PMC10743075__F10

Organism: Homo sapiens
Source: Harmonizome dataset PFOCR Pathway Figure Associations 2024
Set type: pathway
Association: protein-pathway associations extracted from figures in published literature
Measurement: association by literature curation

n-3-PUFA administration decreased mRNA expression of pro-inflammatory cytokines, as documented in the TNF signaling pathway (Pathway Figure Optical Character Recognition, )

Genes (15):
ALPI, CASP3, FADD, FOS, IL15, LIF, MLKL, NEB, NOD2, SELE, TF, TNF, TRADD, TRAF3, TRAIP

Study: PMC10743075
Link: https://pfocr.wikipathways.org/figures/PMC10743075__F10.html
